# PMC3238469__F2

Organism: Homo sapiens
Source: Harmonizome dataset PFOCR Pathway Figure Associations 2023
Set type: pathway

Gene expression changes in cell cycle pathways (Pathway Figure Optical Character Recognition, )

Genes (13):
- ASPM (assembly factor for spindle microtubules)
- ATM (ATM serine/threonine kinase)
- ATR (ATR checkpoint kinase)
- CCNI2 (cyclin I family member 2)
- EZH2 (enhancer of zeste 2 polycomb repressive complex 2 subunit)
- FANCA (FA complementation group A)
- FANCC (FA complementation group C)
- HUS1 (HUS1 checkpoint clamp component)
- MAPK3 (mitogen-activated protein kinase 3)
- MAPKAPK2 (MAPK activated protein kinase 2)
- MSH2 (mutS homolog 2)
- POLE (DNA polymerase epsilon, catalytic subunit)
- PTGS2 (prostaglandin-endoperoxide synthase 2)

Study: PMC3238469
Link: https://pfocr.wikipathways.org/figures/PMC3238469__F2.html
